Organism: Homo sapiens
Source: Enrichr library Rare Diseases AutoRIF ARCHS4 Predictions
Set type: genes associated with a disease
Resource: https://amp.pharm.mssm.edu/geneshot/

Genes (200):
ABCA2, ABR, ACAP3, ACIN1, ADAM22, ADAR, ADCYAP1R1, ADD1, ADGRB2, AKAP8L, ANAPC2, AP2B1, APP, ARAP1, ARHGAP35, ARHGAP45, ARHGEF1, ARHGEF11, ARHGEF18, ARHGEF2, ASPNAT, ATN1, ATP1A3, ATP8A1, ATXN2L,
ATXN7L3, B3GAT1, BCR, BRSK1, CABIN1, CADM3, CADM4, CALM3, CAMKK2, CARMIL2, CCAR2, CDKN1B, CHD3, CIC, CLASRP, CLIP2, CLSTN3, CMTR1, CNOT1, CPSF7, CREBBP, CYFIP2, CYTH1, DCTN1, DDX17,
DENND4B, DENND5A, DGKZ, DLG4, DNAJB2, DNAJC6, DNM2, DYNC1H1, EP400, FAIM2, FAM168A, FAM168B, FAM53B, FBXO41, FMNL2, FUS, GABBR1, GAK, GAS7, GDI1, GLYR1, GNAO1, GNB1, GNL1, GPRC5B,
GRK2, GTF2I, GTF2IP4, HCFC1, HECTD4, HERC1, HNRNPU, HNRNPUL1, HNRNPUL2, HTT, HUWE1, IDS, ILF3, INPP4A, IQSEC1, ITM2C, ITPKB, KCNA2, KCNAB2, KCNC3, KCNJ10, KCNJ9, KCTD2, KDM2A, KDM3B,
KDM5C, KIAA0513, KIF1A, KIF1B, KLF13, LENG8, LMNB1, MACF1, MADD, MAPK8IP1, MAPK8IP3, MARF1, MEGF8, MINK1, MPRIP, MTCL2, MTSS2, MTURN, MYO9B, NACC2, NCDN, NCOR2, NCS1, NDRG2, NEURL4,
NOP9, NRXN2, NUMA1, NUP210, PACS1, PBX2, PDZD4, PHRF1, PI4KA, PKD1, PKD1P1, PLCG1, PLEKHB1, PLEKHM2, PNPLA6, POLR2A, POM121, PPP1R16B, PPP1R9B, PPP3R1, PRKCE, PRPF8, PRR12, PRRC2A, PRRC2B,
PTK2B, PTPRS, QKI, RALGDS, RAPGEF1, RASSF2, REXO1, SAFB, SBF1, SCD5, SEPTIN9, SF1, SFPQ, SIK3, SIN3B, SKI, SLC12A5, SLC1A2, SMARCC2, SNRNP70, SPOCK2, SPTAN1, SPTBN1, SRCAP, SREBF2,
SRRM2, SUN2, SUPT6H, SYNGAP1, TAOK2, TCF20, THRA, TNK2, TNPO2, TPPP, TRAPPC10, TRRAP, TSC22D4, UBR4, UBTF, UPF1, USP19, WDR82, WNK1, XAB2, YWHAG, YWHAH, ZC3H7B, ZMIZ2, ZNF592

Set: Trisomy 11 mosaicism
